estrone
Homo sapiens, Probes & Drugs

Targets (29):
- NFKB1 (nuclear factor kappa B subunit 1): biochemical pActivity 5.4
- HIF1A (hypoxia inducible factor 1 subunit alpha): biochemical pActivity 6.3
- STS (steroid sulfatase): biochemical pActivity 4.29
- SLCO1A1: cellular pActivity 4.8
- AKR1B10 (aldo-keto reductase family 1 member B10): biochemical pActivity 5.8
- HSD17B1 (hydroxysteroid 17-beta dehydrogenase 1): biochemical pActivity 6.96; cellular pActivity 6.35
- SLC6A4 (solute carrier family 6 member 4): biochemical pActivity 5.29; cellular pActivity 5.42
- SHBG (sex hormone binding globulin): biochemical pActivity 8.18
- ESR2 (estrogen receptor 2): agonist; biochemical pActivity 7.93; cellular pActivity 8.13
- AR (androgen receptor): biochemical pActivity 5.68
- PGR (progesterone receptor): biochemical pActivity 5.24
- PMP22 (peripheral myelin protein 22): biochemical pActivity 5.57
- CYP1A2 (cytochrome P450 family 1 subfamily A member 2): biochemical pActivity 5.9
- MAPT (microtubule associated protein tau): biochemical pActivity 4.85
- AKR1B1 (aldo-keto reductase family 1 member B): biochemical pActivity 4.51
- NFO: biochemical pActivity 4.5
- ALOX15 (arachidonate 15-lipoxygenase): biochemical pActivity 5.18
- SLC6A3 (solute carrier family 6 member 3): biochemical pActivity 5.12
- ESR1 (estrogen receptor 1): agonist; biochemical pActivity 8.5; cellular pActivity 8.62; drug target
- SERPINA6 (serpin family A member 6): biochemical pActivity 5.0
- SNCA (synuclein alpha): biochemical pActivity 4.03
- ABCG2 (ATP binding cassette subfamily G member 2 (JR blood group)): cellular pActivity 5.52
- CYP19A1 (cytochrome P450 family 19 subfamily A member 1): biochemical pActivity 5.09
- LMNA (lamin A/C): biochemical pActivity 6.25
- HTR2B (5-hydroxytryptamine receptor 2B): cellular pActivity 4.96
- HSD17B10 (hydroxysteroid 17-beta dehydrogenase 10): biochemical pActivity 7.04
- OPRM1 (opioid receptor mu 1): biochemical pActivity 6.11
- CYP3A4 (cytochrome P450 family 3 subfamily A member 4): biochemical pActivity 5.7
- BLM (BLM RecQ like helicase): biochemical pActivity 6.7
